Organism: Sus scrofa
Source: Gene Ontology annotations
Aspect: biological process
Evidence codes: IEA electronic annotation

Genes annotated directly (1):
- EPS8 (EGFR pathway substrate 8, signaling adaptor): involved in, IEA

GO term: actin polymerization-dependent cell motility
A process involved in the controlled movement of a bacterial cell powered by the continuous polymerization of actin at one pole of the cell.
Identifier: GO:0070358
Synonyms: cell motility by actin tail formation
Parent terms: is a cell motility
